Organism: Rattus norvegicus
Source: miEAA, miRBase Seed family mature

microRNAs (1):
rno-miR-294

microRNA set: UCAAAAU
